Organism: Homo sapiens
Source: Harmonizome dataset GO Biological Process Annotations 2015
Set type: biological process

Genes (8):
UPK3A, SLC14A1, AQP3, SLC14A2, AQP9, AQP10, AQP11, AQP7

Gene list: urea transport
The directed movement of urea into, out of or within the cell. Urea is the water-soluble compound H2N-CO-NH2. (Gene Ontology, GO_0015840)
Link: http://amigo.geneontology.org/amigo/term/GO:0015840
